Etp, Thymus
Homo sapiens, singleCellBase

Papers: A cell atlas of Human thymic development defines T cell repertoire formation
Tissue: Thymus

Markers, PMID 32079746 (20):
ACY3, AIF1, AREG, CD34, DDIT4, FAM30A, FOS, GSN, IQGAP2, JCHAIN, LAT2, LST1, LTB, LY86, NKG7, NR4A2, PRSS2, PRSS57, SOX4, SPINK2
